positive regulation of vasoconstriction
Rattus norvegicus, Gene Ontology annotations

Any process that activates or increases the frequency, rate or extent of vasoconstriction.

Identifier: GO:0045907
Synonyms: up regulation of vasoconstriction; up-regulation of vasoconstriction; upregulation of vasoconstriction
Parent terms: is a regulation of vasoconstriction; is a positive regulation of multicellular organismal process
Regulates: positively regulates vasoconstriction
Child terms with annotated genes: positive regulation of vascular associated smooth muscle contraction (5)
Aspect: biological process
Evidence codes: IBA biological aspect of ancestor; IDA direct assay; IEA electronic annotation; IEP expression pattern; IMP mutant phenotype; ISO sequence orthology

Genes annotated directly (51):
- Gja5 (gap junction protein, alpha 5): involved in, IMP PMID:21414209
- Dbh (dopamine beta-hydroxylase): acts upstream of or within, ISO
- Tbxas1 (thromboxane A synthase 1): involved in, IMP PMID:9370383
- Trpv1 (transient receptor potential cation channel, subfamily V, member 1): involved in, IDA PMID:24217926
- Wdr35 (WD repeat domain 35): involved in, IDA PMID:18671723
- Ptgs2 (prostaglandin-endoperoxide synthase 2): involved in, IMP PMID:17245358; IMP PMID:18456673; IEA
- Rbfox2 (RNA binding fox-1 homolog 2): involved in, IMP PMID:28993448
- Cysltr1 (cysteinyl leukotriene receptor 1): involved in, IMP PMID:16331105; IMP PMID:16445567
- Icam1 (intercellular adhesion molecule 1): involved in, IMP PMID:12296653
- Adra1d (adrenoceptor alpha 1D): involved in, IMP PMID:17199872; IBA
- Klk1c9 (kallikrein 1-related peptidase C9): involved in, IDA PMID:1900513
- Grk2 (G protein-coupled receptor kinase 2): involved in, IMP PMID:28882814
- Oxtr (oxytocin receptor): involved in, IBA
- Ptgs1 (prostaglandin-endoperoxide synthase 1): involved in, IMP PMID:17245358; IMP PMID:18456673; IEA
- Akt1 (AKT serine/threonine kinase 1): involved in, IMP PMID:21532183
- Hmgcr (3-hydroxy-3-methylglutaryl-CoA reductase): involved in, IMP PMID:19221211
- Npy1r (neuropeptide Y receptor Y1): involved in, IMP PMID:9802404
- Ace (angiotensin I converting enzyme): involved in, IMP PMID:17161436
- Casr (calcium-sensing receptor): involved in, IMP PMID:22098336
- Chrm3 (cholinergic receptor, muscarinic 3): involved in, IMP PMID:9316844
- Adra2c (adrenoceptor alpha 2C): involved in, IMP PMID:20862454
- Avpr2 (arginine vasopressin receptor 2): involved in, IBA
- Ptger3 (prostaglandin E receptor 3): involved in, IMP PMID:10747002
- Avp (arginine vasopressin): involved in, IMP PMID:18483147; IBA
- Faah (fatty acid amide hydrolase): involved in, IMP PMID:17245358
- Fgb (fibrinogen beta chain): involved in, IEA; ISO
- Htr2a (5-hydroxytryptamine receptor 2A): involved in, IMP PMID:16527989; IMP PMID:18358471
- Adra1a (adrenoceptor alpha 1A): involved in, IDA PMID:15877108; IMP PMID:19011682; IMP PMID:22040923
- Cav1 (caveolin 1): acts upstream of or within, ISO | involved in, IMP PMID:21098487
- Alox5 (arachidonate 5-lipoxygenase): involved in, IMP PMID:16331105
- Smtnl1 (smoothelin-like 1): acts upstream of or within, ISO | involved in, ISO
- Htr2c (5-hydroxytryptamine receptor 2C): involved in, IMP PMID:15118345
- Hrh2 (histamine receptor H 2): involved in, IEA
- Cd38 (CD38 molecule): involved in, IMP PMID:18524860
- Uts2r (urotensin 2 receptor): involved in, IMP PMID:15554454
- Tacr1 (tachykinin receptor 1): involved in, IMP PMID:18602450
- Avpr1a (arginine vasopressin receptor 1A): involved in, IMP PMID:17428891; IBA
- Avpr1b (arginine vasopressin receptor 1B): involved in, IBA
- Mgll (monoglyceride lipase): involved in, IMP PMID:17245358
- Egfr (epidermal growth factor receptor): involved in, IMP PMID:22966991
- Hrh1 (histamine receptor H 1): involved in, IMP PMID:17169617; IEA
- Add3 (adducin 3): involved in, IMP PMID:27927653
- Gja1 (gap junction protein, alpha 1): involved in, IMP PMID:21414209
- Chga (chromogranin A): involved in, IDA PMID:15544843
- Pde5a (phosphodiesterase 5A): involved in, IMP PMID:19542492
- Abl1 (ABL proto-oncogene 1, non-receptor tyrosine kinase): involved in, IMP PMID:17615370
- F2r (coagulation factor II (thrombin) receptor): involved in, IDA PMID:12644441; ISO
- Tbxa2r (thromboxane A2 receptor): involved in, IMP PMID:10513923; IMP PMID:16905600; IBA
- Shc1 (SHC adaptor protein 1): involved in, IMP PMID:16242150
- Trpm4 (transient receptor potential cation channel, subfamily M, member 4): involved in, IMP PMID:15472118; IMP PMID:20610768
- Rhoa (ras homolog family member A): involved in, IEP PMID:17468135

Genes annotated directly: involved in, ISO (5):
F2rl1 Fga Fgg mt-Co1 mt-Co2

Further genes annotated to more specific terms (3):
- Mir21 (microRNA 21)
- Mylk (myosin light chain kinase)
- Oxgr1 (oxoglutarate receptor 1)
